ciliated olfactory receptor neuron
Danio rerio, FishEnrichr library Phenotype GeneRIF Predicted zscore

Set type: genes predicted for the term from their co-expression with genes already linked to it

Genes (80):
- styxl2 (serine/threonine/tyrosine interacting like 2)
- prkar1aa (protein kinase, cAMP-dependent, regulatory, type I, alpha (tissue specific extinguisher 1) a)
- mybpc1 (myosin binding protein C1)
- rab11a (RAB11a, member RAS oncogene family)
- cav1 (caveolin 1)
- slc1a2b (solute carrier family 1 member 2b)
- gpib (glucose-6-phosphate isomerase b)
- glra1 (glycine receptor, alpha 1)
- fabp7a (fatty acid binding protein 7, brain, a)
- snap25a (synaptosome associated protein 25a)
- slc17a7a (solute carrier family 17 member 7a)
- rhoua (ras homolog family member Ua)
- cdh5 (cadherin 5)
- disc1 (DISC1 scaffold protein)
- spns2 (SPNS lysolipid transporter 2, sphingosine-1-phosphate)
- myo18aa (myosin XVIIIAa)
- gas6 (growth arrest specific 6)
- ndrg4 (NDRG family member 4)
- kif1b (kinesin family member 1B)
- ptgs2a (prostaglandin-endoperoxide synthase 2a)
- npy (neuropeptide Y)
- zbtb4 (zinc finger and BTB domain containing 4)
- crhb (corticotropin releasing hormone b)
- kif3a (kinesin family member 3A)
- appb (amyloid beta precursor protein b)
- cplx2a (complexin 2a)
- chd5 (chromodomain helicase DNA binding protein 5)
- rock2a (rho-associated, coiled-coil containing protein kinase 2a)
- aqp8a.1 (aquaporin 8a, tandem duplicate 1)
- ltbp3 (latent transforming growth factor beta binding protein 3)
- bmp10 (bone morphogenetic protein 10)
- socs3a (suppressor of cytokine signaling 3a)
- mlc1 (modulator of VRAC current 1)
- mtbl (metallothionein-B-like)
- myo1cb (myosin Ic, paralog b)
- ar (androgen receptor)
- slc4a4a (solute carrier family 4 member 4a)
- clstn1 (calsyntenin 1)
- dmxl2 (Dmx like 2)
- srgap2 (SLIT-ROBO Rho GTPase activating protein 2)
- sele (selectin E)
- itgav (integrin subunit alpha V)
- dusp6 (dual specificity phosphatase 6)
- pgk1 (phosphoglycerate kinase 1)
- scn8aa (sodium channel, voltage gated, type VIII, alpha subunit a)
- ccdc136b (coiled-coil domain containing 136b)
- svep1 (sushi, von Willebrand factor type A, EGF and pentraxin domain containing 1)
- kdrl (kinase insert domain receptor like)
- nme2b.2 (NME/NM23 nucleoside diphosphate kinase 2b, tandem duplicate 2)
- nxph1 (neurexophilin 1)
- zeb1b (zinc finger E-box binding homeobox 1b)
- eno2 (enolase 2)
- hspa12b (heat shock protein family A (Hsp70) member 12B)
- tgfb3 (transforming growth factor, beta 3)
- ppp2r3a (protein phosphatase 2, regulatory subunit B'', alpha)
- myo18ab (myosin XVIIIA b)
- epha4a (eph receptor A4a)
- erbb3a (erb-b2 receptor tyrosine kinase 3a)
- gabrb2a (gamma-aminobutyric acid type A receptor subunit beta2a)
- sptan1 (spectrin alpha, non-erythrocytic 1)
- kdr (kinase insert domain receptor (a type III receptor tyrosine kinase))
- gja1b (gap junction protein alpha 1b)
- aplnra (apelin receptor a)
- macf1a (microtubule actin crosslinking factor 1a)
- dhh (desert hedgehog signaling molecule)
- mbpa (myelin basic protein a)
- notch1b (notch receptor 1b)
- cacng2a (calcium voltage-gated channel auxiliary subunit gamma 2a)
- msrb3 (methionine sulfoxide reductase B3)
- igf2b (insulin like growth factor 2b)
- vat1 (vesicle amine transport 1)
- oxt (oxytocin)
- wnk1b (WNK lysine deficient protein kinase 1b)
- heg1 (heart development protein with EGF like domains 1)
- cntn1b (contactin 1b)
- shox (shox homeobox)
- flt1 (fms related receptor tyrosine kinase 1)
- epas1b (endothelial PAS domain protein 1b)
- il6st (interleukin 6 cytokine family signal transduce)
- gfap (glial fibrillary acidic protein)
